microRNA set: ZFPL1
Species: Homo sapiens
Database: miEAA, NPInter mature

microRNAs (16):
- hsa-miR-1228-3p
- hsa-miR-124-3p
- hsa-miR-1284
- hsa-miR-16-1-3p
- hsa-miR-188-3p
- hsa-miR-324-3p
- hsa-miR-329-3p
- hsa-miR-362-3p
- hsa-miR-4269
- hsa-miR-450b-3p
- hsa-miR-513a-3p
- hsa-miR-532-3p
- hsa-miR-548v
- hsa-miR-660-5p
- hsa-miR-664a-3p
- hsa-miR-875-3p
